# Isochlorogenic acid B

Organism: Homo sapiens
Source: Probes & Drugs

Targets (7):
- ACHE (acetylcholinesterase (Yt blood group)): biochemical pActivity 5.67
- AKR1B1 (aldo-keto reductase family 1 member B): biochemical pActivity 7.11
- AKR1B10 (aldo-keto reductase family 1 member B10): biochemical pActivity 6.62
- APP (amyloid beta precursor protein): biochemical pActivity 5.33
- BACE1 (beta-secretase 1): biochemical pActivity 5.48
- PTPN1 (protein tyrosine phosphatase non-receptor type 1): biochemical pActivity 4.38
- TRPV3 (transient receptor potential cation channel subfamily V member 3): inhibitor; biochemical pActivity 6.05
